Gene set: ZNF711 human tf ARCHS4 coexpression
Species: Homo sapiens
Database: Enrichr library ARCHS4 TFs Coexp
Set type: genes whose expression correlates most with the named gene across public RNA-seq samples
Resource: http://amp.pharm.mssm.edu/archs4

Genes (299):
PWP2, RLIM, GRIP1, ZNF451, FANCA, ISYNA1, GAS2L3, CBX5, DZIP1, DHX9, HAUS5, FZD3, REEP2, C5orf34, FNBP1L, GART, TNKS, SPATA46, SREK1, MYH10, TASOR2, HSPA1B, ASPM, KHDC4, PRRC2B,
BCLAF1, TCERG1, NUP155, ZNF678, YY1, TBX1, LINC02693, HOXB9, BCOR, CHD7, TCOF1, HEATR1, FOXC1, RNPS1, HOXA13, LRRTM4, IGF2BP1, MSH6, POU3F2, ZNF529, MDC1, TLX1, SLFN11, DPYSL5, ATAT1,
PHF6, LSM14A, FEM1C, AASDHPPT, ZNF226, CHAF1A, EMILIN3, C21orf58, PLPPR5, ZNF790, RRP1B, SACS, CCDC88A, PGAP1, NCAPG, NCR3LG1, PHF10, YWHAE, ZFR, DDX11, RAC3, RTL6, CRMP1, RPL4, PRDM13,
UBA2, EIF4G3, ZNF224, KIF11, ASNS, CEP78, URB2, ZBTB10, POU3F3, KDM5C, DNAH17, MKI67, SMC1A, MYEF2, PDCD5, LUZP2, KNTC1, MLLT11, PARP1, PRKDC, NONO, TXLNG, TMPO, ZNF703, BLM,
MMS22L, CKB, SRSF10, SMO, RP5-862P8.2, APC, FBXO17, KCTD15, ZNF829, POLHP1, RIMKLB, DONSON, PM20D2, NKX2-4, ZNF45, ZNF850, PCDHB2, ZNF146, PAXBP1, RPL27, IP6K2, TCP1, XPOT, CEP89, NAA25,
MPI, CPLANE1, PMAIP1, SHMT2, TUBA1A, SMC3, LCORL, ZSCAN12, FBXL21P, FANCI, EXO1, POLA1, SLITRK2, CCHCR1, TOMM20, ROBO1, SKP2, KLHL9, STMN1, ABI2, RP11-475E11.2, ZNF543, HOXA9, WDR62, MAZ,
SMN2, ZNF300, NEO1, MTA1, FAM171B, ZNF607, DPF1, RNF40, NUP133, CDC7, RABEP1, RPAIN, ZNF382, ADGRV1, ZNF260, CEP170, TPR, CEP290, HNRNPR, SLC35F1, SAMD11, TRO, NEMP1, IPO9, DEPDC1,
ZKSCAN2, PTPN13, SLC16A14, MACROH2A2, EYA4, ESPL1, HOXD10, KLHL15, HOXC4, HNRNPDL, CHAF1B, ZDBF2, KIF23, HDAC2, GARRE1, EDRF1, ISL2, MPHOSPH9, PDCD11, DPY19L3, DOP1A, DYNC2H1, RND3, HOXA5, HOXD13,
HNRNPU, RBBP7, DLX2, TBX18, LBR, TCF4, MCM10, YTHDC2, PTPRG, ZFP64, CASP8AP2, HES4, ARRDC3, WDR47, ZMYND19, SOX4, CDT1, NT5C3B, ZNF875, EPHA7, IQGAP3, CEBPG, PKN3, TUB, USP11,
CDK16, TEX15, SDE2, ZNF227, ATAD5, ZNF274, MCM7, RP11-166B14.1, HUWE1, CDC25A, NUP205, RBFOX2, SFPQ, MAP2, HMX1, CPSF6, TUBB2B, RRP1, USF1P1, MNX1, SHPRH, ADGRB3, VBP1, POLE, CAND1,
CSNK1E, RPL22, LONRF2, HNRNPA1, TIMM50, DHFR, PCNT, MORF4L2, URI1, LRP3, CCDC14, SMAD5, TMEM33, BRCA1, IFRD1, ZNF780B, HOXC9, ZNF234, SPEN, BTF3L4, DPYSL2, BRD2, CEBPE, RPL7L1, KRR1,
HOXB6, FAT3, RIF1, TUSC3, ZBTB21, MCM4, RP6-24A23.6, PHIP, SLIT2, TMEM132E, HOXD11, HOXD9, MARCKS, LARS1, AMH, RPS4X, SCML1, PCDH15, SRPK1, HACD3, COCH, STOX2, TICRR, RFC3
